PMC7770133 F2
Homo sapiens, Enrichr library PFOCR Pathways 2023

Study: PMC7770133
Set type: genes read from a pathway figure of a published paper
Resource: https://pfocr.wikipathways.org/

Genes (16):
B2M, BAD, BAX, LCK, MMP2, MTOR, MYD88, PLCG2, REL, SKI, SRC, STAT3, TLR4, TRAF6, TYK2, ZAP70
